# Mast cells, Blood

Organism: Mus musculus
Source: singleCellBase
Tissue: Blood

Markers, PMID 29588278 (2):
Cma1, Gzmb

Markers, PMID 29588278 (2):
Ms4a2 Fcer1a

Markers, PMID 32337387 (1):
- Serpinb9 (serine (or cysteine) peptidase inhibitor, clade B, member 9)

Markers, PMID 33147438 (3):
- Cma3
- Mcpt8 (mast cell protease 8)
- Gzmb (granzyme B)

Papers: A single cell hematopoietic landscape resolves eight lineage trajectories and defects in Kit mutant Mouse | Single Cell Sequencing Analysis of Lizard Phagocytic Cell Populations and Their Role in Tail Regeneration | Two Aldehyde Clearance Systems Are Essential to Prevent Lethal Formaldehyde Accumulation in Mouse and Humans
